Organism: Mus musculus
Source: Mouse Genome Informatics, Mammalian Phenotype annotations of single-gene genotypes

Genes whose perturbation gives this phenotype (1):
- Fa2h (fatty acid 2-hydroxylase): Fa2h<tm1Meck>/Fa2h<tm1Meck> PMID:21628453

Phenotype: abnormal hair follicle ostium morphology
any structural anomaly of any of the openings of the hair follicles through which the hair fibers emerge from the skin
Identifier: MP:0030923
Synonyms: abnormal follicular ostia morphology; abnormal hair follicle ostia morphology
Parent terms: is a abnormal hair follicle morphology
